# PRDM16 (PR/SET domain 16)

Organism: Homo sapiens
Source: ChEA3 tissue library, colon
Content: genes co-expressed with the factor in samples of this tissue

Co-expressed genes (300):
ELFN1, NYAP1, GRIN2C, ART5, VPS37D, PPFIA4, SLC4A3, SYN1, ZNF833P, ADGRB2, RBAK-RBAKDN, RASGEF1C, TMEM151A, CADM4, RABEPK, DBN1, CACHD1, FAM171A2, DRC1, PFKM, SCN4A, DDX24, NPTXR, AIF1L, FBXO2,
MPP2, AQP7P4, MAPK8IP2, DNAJC6, CATSPER3, DOCK3, CHD4, YBX3, LMX1B, CHURC1-FNTB, ANKRD13B, FAM234B, SAE1, RP11-15K19.2, CTNNAL1, SNRPD2, AC002985.3, SYN2, ARHGEF10, ARHGEF4, TERF2, THPO, CFAP61, GKAP1, SULT4A1,
BTG3, KCNN1, MTCL3, SF3B2, PDCD7, ADAMTSL5, IRX6, ASIP, CCDC136, PAX2, NCAPH2, SAXO4, PRMT1, MYL6B, INMT-MINDY4, ASIC1, KIF5A, CDC27P2, FXR2, GNB3, GARIN1B, NAP1L1, ATP2A1, BEX1, TCOF1,
RP11-641A6.5, CFAP36, ADSS1, PNLIPRP3, LDLRAD3, REEP6, ANGPTL5, RP11-497J7.2, RP11-40G16.1, RP11-169K16.8, HSPA4, GRIK5, PTPRS, CTD-2616J11.11, CSPG5, SFTPD, ENO2, CTD-2026G22.1, SLN, SNTA1, PLOD1, SSX2IP, MSI1, CASKIN1, COPS2,
MRPS22, NPC1L1, HCN2, LLGL1, CD5L, SNHG28, PACSIN3, POLR3D, DYDC1, UNC5A, CUEDC2, ATP5MF-PTCD1, TLE6, CIDEA, HCN4, CDO1, LCA5, KCNJ12, XPO5, DHX40P1, C1QL4, RP3-369A17.6, ALKBH2, UBE2O, CBX2,
CASQ1, PPP1R3F, SYT3, CAMSAP1, RPS16, PCGF1, RP11-5P18.10, APLP1, REEP2, CEP85, LMTK3, OLFM3, AP2M1, PTPRU, USP11, USP39, CDH3, IL20RB, MTHFD1L, FBN3, CLTCL1, CDR2L, USH1G, DHX30, FOXK2,
GDPD5, PCGF2, SMARCC1, FAM229B, THOC5, PRPF4, DRP2, EBF3, CCDC124, TNNT3, NRG2, FANCE, GLIS2, YEATS2, EXTL3, DLG5, SEC14L2, MEIS3, PDRG1, MAPT, RSL1D1, GYPA, TMEM38A, EMC1, HFM1,
FXYD6-FXYD2, DUSP4, KYAT1, METAP2, CIB2, MPP3, ISYNA1, SSRP1, TRIM28, NUP107, UHRF1, GAP43, YARS1, AEN, TP73, MARCHF10, INTS10, CILP2, DMKN, ATP1A3, MRM3, CTD-2510F5.6, TFAP2E, TRIM63, PTK7,
CBARP, SOCS7, FGFRL1, TUBB4A, NRXN2, MAP7D1, ARPC4-TTLL3, ZBTB39, DDX47, ZNF286A, NSMCE1, MYL2, SEPTIN3, SLC3A2, LRRC23, MGAT5B, RALYL, DISP3, SEZ6L2, TMEM132A, ESPL1, CCDC178, PSD, OSBP2, NUP188,
TYRO3, ENOX1, CNTROB, GEMIN5, RBBP5, EPOP, TRIP6, CES1P1, PARP2, FAM131C, NPHP4, MLXIPL, ARHGEF19, SLC5A7, BFSP1, CAD, PSD2, BAIAP2, TBC1D30, CCNB1IP1, ZMYND10, SPTBN4, SRPK3, DPF1, NUP93,
WNT7B, DPF2, DNMT1, NUP160, FAM241B, BCORL1, ANP32B, SRRM3, NKX6-1, APC2, CELSR3, PAF1, CHPF, PRPH, ARID3C, ELAC2, NAE1, TNPO2, MCOLN3, MORN4, KIF7, CECR2, KRI1, DRC4, FOXD4,
CYP4B1, ETV5, DEPDC1B, ABCC8, SHANK3, LRRC34, SCARB1, ZNF143, DNMT3B, TEX10, ENTREP3, FOXD4L1, SLC25A17, ADGRL1, SENP3-EIF4A1, PLXNA1, GPR161, CCDC154, AIRIM, GAREM2, RADIL, RUVBL2, P3H3, PIP5K1A, EME1
